fusion of sperm to egg plasma membrane involved in single fertilization (GO:0007342)
Homo sapiens, miEAA, GO Annotations indirect mature

microRNAs (105):
hsa-miR-29b-1-5p, hsa-miR-4447, hsa-miR-6827-5p, hsa-miR-4747-3p, hsa-miR-298, hsa-miR-4425, hsa-miR-4257, hsa-miR-30c-2-3p, hsa-miR-3914, hsa-miR-6735-5p, hsa-miR-6165, hsa-miR-30b-3p, hsa-miR-26b-5p, hsa-miR-4470, hsa-miR-3613-3p, hsa-miR-6833-3p, hsa-miR-6090, hsa-miR-147b-3p, hsa-miR-495-3p, hsa-miR-591, hsa-miR-642a-3p, hsa-miR-2355-5p, hsa-miR-6788-5p, hsa-miR-4272, hsa-miR-3688-5p,
hsa-miR-4727-3p, hsa-miR-4632-5p, hsa-miR-3677-5p, hsa-miR-6873-3p, hsa-miR-219b-5p, hsa-miR-1305, hsa-miR-876-3p, hsa-miR-5591-5p, hsa-miR-5008-5p, hsa-miR-4763-3p, hsa-miR-4472, hsa-miR-3689c, hsa-miR-513c-5p, hsa-miR-3180-5p, hsa-miR-4746-3p, hsa-miR-1207-5p, hsa-miR-6742-5p, hsa-miR-6809-3p, hsa-miR-299-5p, hsa-miR-4768-5p, hsa-miR-6838-3p, hsa-miR-4715-5p, hsa-miR-4436b-3p, hsa-miR-134-3p, hsa-miR-7974,
hsa-miR-607, hsa-miR-335-3p, hsa-miR-6845-3p, hsa-miR-6726-5p, hsa-miR-6879-5p, hsa-miR-1273h-5p, hsa-miR-4460, hsa-miR-148b-3p, hsa-miR-3973, hsa-miR-218-1-3p, hsa-miR-642b-3p, hsa-miR-6796-5p, hsa-miR-335-5p, hsa-miR-873-5p, hsa-miR-3689a-3p, hsa-miR-6780a-5p, hsa-miR-185-3p, hsa-miR-4489, hsa-miR-4656, hsa-miR-106b-5p, hsa-miR-323a-5p, hsa-miR-326, hsa-miR-3167, hsa-miR-6779-5p, hsa-miR-511-5p,
hsa-miR-6721-5p, hsa-miR-6715b-3p, hsa-miR-4796-3p, hsa-miR-1231, hsa-miR-30c-1-3p, hsa-miR-887-5p, hsa-miR-514b-5p, hsa-miR-4687-3p, hsa-miR-876-5p, hsa-miR-4300, hsa-miR-6081, hsa-miR-1-3p, hsa-miR-375-3p, hsa-miR-920, hsa-miR-3151-5p, hsa-miR-7843-5p, hsa-miR-491-5p, hsa-miR-6847-5p, hsa-miR-4643, hsa-miR-520g-3p, hsa-miR-181a-5p, hsa-miR-7153-3p, hsa-miR-8084, hsa-miR-4282, hsa-miR-520h,
hsa-miR-4259, hsa-miR-6830-3p, hsa-miR-4283, hsa-miR-5688, hsa-miR-3689b-3p
